# inhibin-betaglycan-ActRII complex (GO:0034673)

Organism: Homo sapiens
Source: miEAA, GO Annotations indirect mature

microRNAs (97):
hsa-let-7a-5p hsa-let-7b-5p hsa-let-7c-5p hsa-let-7d-5p hsa-let-7e-5p hsa-let-7f-5p hsa-let-7g-5p hsa-let-7i-5p hsa-miR-101-3p hsa-miR-103a-3p hsa-miR-107 hsa-miR-10a-5p hsa-miR-10b-5p hsa-miR-1238-3p hsa-miR-1276 hsa-miR-128-3p hsa-miR-1285-3p hsa-miR-130b-5p hsa-miR-136-3p hsa-miR-144-3p hsa-miR-1468-3p hsa-miR-15a-5p hsa-miR-15b-5p hsa-miR-16-5p hsa-miR-181a-5p
hsa-miR-186-5p hsa-miR-192-5p hsa-miR-193b-3p hsa-miR-195-5p hsa-miR-196a-5p hsa-miR-196b-5p hsa-miR-202-3p hsa-miR-21-5p hsa-miR-216a-3p hsa-miR-218-5p hsa-miR-2278 hsa-miR-26b-5p hsa-miR-27a-3p hsa-miR-27b-3p hsa-miR-302c-5p hsa-miR-3183 hsa-miR-3187-5p hsa-miR-330-3p hsa-miR-3681-3p hsa-miR-369-5p hsa-miR-3690 hsa-miR-378g hsa-miR-382-3p hsa-miR-424-5p hsa-miR-4310
hsa-miR-4311 hsa-miR-4458 hsa-miR-4486 hsa-miR-4500 hsa-miR-4638-3p hsa-miR-4723-3p hsa-miR-4753-3p hsa-miR-497-5p hsa-miR-504-5p hsa-miR-513a-5p hsa-miR-5189-5p hsa-miR-541-5p hsa-miR-548ae-3p hsa-miR-548ag hsa-miR-548ah-3p hsa-miR-548ai hsa-miR-548aj-3p hsa-miR-548aj-5p hsa-miR-548am-3p hsa-miR-548aq-3p hsa-miR-548aw hsa-miR-548ba hsa-miR-548f-5p hsa-miR-548g-5p hsa-miR-548j-3p
hsa-miR-548x-3p hsa-miR-548x-5p hsa-miR-552-5p hsa-miR-561-3p hsa-miR-570-5p hsa-miR-582-5p hsa-miR-583 hsa-miR-612 hsa-miR-670-3p hsa-miR-6715a-3p hsa-miR-6769b-3p hsa-miR-6780a-3p hsa-miR-6809-5p hsa-miR-6817-3p hsa-miR-6838-5p hsa-miR-6860 hsa-miR-6873-3p hsa-miR-6881-3p hsa-miR-7110-3p hsa-miR-7111-3p hsa-miR-7157-5p hsa-miR-98-5p
